Kinase: IRAK1 (interleukin 1 receptor associated kinase 1)
Species: Homo sapiens
Database: KEA3, PhosphoNetworks.rawKSI library
Content: substrates found on protein microarrays (PhosphoNetworks)

Substrates (12):
CHEK1, CSNK2A2, EIF4B, EIF4H, GNA12, MTA1, OTUD7B, RIPK3, SMARCB1, SNAI1, ZBED1, ZNF485
